# distal arthrogryposis type 1B

Organism: Mus musculus
Source: Alliance of Genome Resources disease annotations
Evidence codes: IEA electronic annotation

A distal arthrogryposis type 1 that has material basis in heterozygous mutation in the MYBPC1 gene on chromosome 12q23.2.

Associated genes (1):
- Mybpc1 (myosin binding protein C, slow-type): implicated via orthology, IEA based on MYBPC1 (Hsa)

Identifier: DOID:0111598
Synonyms: DA1B
Parent terms: is a autosomal dominant disease; is a distal arthrogryposis type 1
